Gene set: California encephalitis
Species: Homo sapiens
Database: Enrichr library Rare Diseases AutoRIF ARCHS4 Predictions
Set type: genes associated with a disease
Resource: https://amp.pharm.mssm.edu/geneshot/

Genes (200):
SPHK1, BCL3, GRAMD1A, STAB1, CYTH1, TNFRSF14, IL17RA, GNAI2, PFKFB3, SLC2A6, HCLS1, STAT6, EHD1, CYBA, NOD2, NPL, LCP2, CCRL2, EHBP1L1, CMKLR1, TAP1, MAN2B1, ABR, PIK3AP1, CHST15,
MOB3C, PIK3R5, SRC, LAMP1, CAPG, PPP1R18, GAK, SPI1, PILRA, STK40, MAPKAPK2, GM2A, PLAUR, SIRPA, TPP1, ARL8A, ELF4, CD40, TNIP1, NFKB1, LILRA6, LILRB5, LITAF, OSCAR, MVP,
IL1RN, CTSS, HLA-B, EMILIN2, CD86, MYO9B, ACP5, TRIM25, DRAM1, SUSD6, CD4, RNF19B, ZC3H12A, TRAF1, HCK, GMIP, CD68, IFI30, TICAM1, PSAP, LILRB1, LGALS9, RHOG, CTSD, LAPTM5,
HELZ2, CTSH, ADGRE2, VSIG4, SLC15A3, UNC93B1, ELL, SLC43A2, FCGRT, PTAFR, VAV1, TYMP, NFKB2, CXCL16, RASSF4, SIGLEC1, C5AR1, C1QA, TYROBP, RAPGEF1, VASP, CYBB, CCR1, THEMIS2, DHX58,
FGR, CD163, CTSZ, PLEKHO1, TCIRG1, OGFRL1, STX11, NCKAP1L, PLEKHO2, GRINA, PARP12, MGAT1, MSC, RELB, NFKBIE, HK3, ITGAX, TLR4, ACSL1, MPEG1, OGFR, ARRB2, IL10RA, IRF5, SBNO2,
FTL, FMNL1, ARAP1, TLR8, SECTM1, CTSB, FLVCR2, ATP6V1B2, AQP9, ARHGAP31, ADORA2A, PARP10, TBXAS1, MMP9, LILRB4, GBP2, CASP5, AP5B1, LAP3, ADA2, CCR5, CHMP4B, NUCB1, SLAMF7, AMPD3,
EFHD2, APOBR, LILRB3, RAB7B, C1QC, LILRB2, TNFRSF1B, CREG1, TNFAIP2, GAA, ICAM1, HLA-E, CD274, KCNQ1, GRN, HLA-A, CYTH4, ARHGEF2, LACTB, CHST11, SQOR, CD53, PRKCD, SIGLEC9, FPR3,
CEBPB, ARHGEF11, IFNGR2, AOAH, MX2, RPS6KA1, MMP19, LYN, SLCO2B1, NINJ1, CD14, NCF2, CSF1R, ABCD1, TLR2, PIM3, PPM1M, PLEKHM2, TMEM127, TOM1, METRNL, C3AR1, GPR84, FCER1G, LGMN
